Organism: Mus musculus
Source: miEAA, miRWalk Diseases mature

microRNAs (6):
- mmu-miR-497a-5p
- mmu-miR-320-3p
- mmu-miR-15a-5p
- mmu-miR-21a-5p
- mmu-miR-126a-3p
- mmu-miR-494-3p

microRNA set: Infarction
